GOBP_FIBROBLAST_APOPTOTIC_PROCESS
Mus musculus, MSigDB 2026.2.Mm, GO biological process

fibroblast apoptotic process

Exact source: GO:0044346

Members (22):
- Chd8 (chromodomain helicase DNA binding protein 8)
- Socs1 (suppressor of cytokine signaling 1)
- Ier3ip1 (immediate early response 3 interacting protein 1)
- Cfdp1 (craniofacial development protein 1)
- Trp63 (transformation related protein 63)
- Bcl2l11 (BCL2 like 11)
- Pik3ca (phosphatidylinositol-4,5-bisphosphate 3-kinase catalytic subunit alpha)
- Pik3cg (phosphatidylinositol-4,5-bisphosphate 3-kinase catalytic subunit gamma)
- Xrcc2 (X-ray repair complementing 2)
- Trp53 (transformation related protein 53)
- Bak1 (BCL2-antagonist/killer 1)
- Bid (BH3 interacting domain death agonist)
- Prdm11 (PR domain containing 11)
- Sirt1 (sirtuin 1)
- Cul3 (cullin 3)
- Abcc1 (ATP-binding cassette, sub-family C member 1)
- Sfrp1 (secreted frizzled-related protein 1)
- Gas6 (growth arrest specific 6)
- Api5 (apoptosis inhibitor 5)
- Btg1 (BTG anti-proliferation factor 1)
- Stk17b (serine/threonine kinase 17b (apoptosis-inducing))
- Ddias (DNA damage-induced apoptosis suppressor)
